axial mesoderm structural organization
Danio rerio, FishEnrichr library Phenotype GeneRIF Predicted zscore

Set type: genes predicted for the term from their co-expression with genes already linked to it

Genes (125):
pes1, nxt2, hdac1, rax, dpy30, apela, sall4, chd7, dkc1, gbx1, ddx27, tdgf1, gar1, greb1, her7, fbl, znfl1, tbx16l, hes6, id1, ism1, panx1a, actl6a, wnt11, snu13b,
cdx1a, smarca4a, wnt3a, nog1, nom1, sox11b, rarab, chrd, dld, fgfr1a, cers2b, dlx3b, fzd7b, her1, yap1, snw1, vrtn, meox1, nusap1, efnb2b, ssrp1a, nipblb, psenen, elavl1a, dhx16,
ruvbl2, crabp2b, hcfc1a, gspt1l, pou5f3, hes3, fgf8a, tp53, cdkn1ca, snai1a, pnn, ctcf, hoxb1a, mych, olig4, selenoh, vangl2, mespba, metap2b, wnt8a, ncaph, etv4, asb11, sfrp1a, rbmx,
gpc4, stm, ccnd1, esco2, dvl2, bmp2b, nkx2.7, slc43a1a, ddx39ab, gsc, fzd7a, noto, wnt5b, akap12b, cdx4, smo, nop10, otx2a, her5, foxa3, tbxta, msgn1, ror2, eve1, fgf3,
bms1, rac1a, tbx16, kri1, myf5, prim1, irx7, lft1, alcamb, lamb1a, polr1d, ripply1, vox, ybx1, ryk, hspb1, nucleolin, etv5b, her8a, gata6, foxi1, arf1, ezh2, sae1, cyp26a1
